Disease: Bloom syndrome
Species: Mus musculus
Database: Alliance of Genome Resources disease annotations
Description: A syndrome characterized by sun sensitivity, short stature, predisposition to the development of cancer and genomic instability.
Identifier: DOID:2717
Synonyms: BLM; BLM-RELATED CONDITION; Bloom's syndrome; Bloom-Torre-Machacek syndrome; BLS; BS
Parent terms: is a autosomal recessive disease; is a DNA Repair-Deficiency Disorders; is a Microcephaly, Growth Restriction, and Increased Sister Chromatid Exchange
Evidence codes: IEA electronic annotation; TAS traceable author statement

Associated genes (3):
- Blm (Bloom syndrome, RecQ like helicase): implicated, TAS (Blm<tm1Ches>) PMID:9808625; TAS (Blm<tm1Grdn>) PMID:12242442; TAS PMID:14642567; 2 more | implicated via orthology, IEA based on BLM (Hsa), Blm (Dme), SGS1 (Sce), him-6 (Cel)
- Dna2 (DNA replication helicase/nuclease 2): implicated via orthology, IEA based on DNA2 (Sce)
- Nsmce2 (NSE2/MMS21 homolog, SMC5-SMC6 complex SUMO ligase): implicated, TAS (Nsmce2<tm2.1Ofc>) PMID:26443207
